Organism: Homo sapiens
Source: Harmonizome dataset DISEASES Text-mining Gene-Disease Association Evidence Scores 2025
Set type: disease
Association: gene-disease associations from automated text-mining of biomedical literature
Measurement: association by text-mining

Genes (21):
ATP4A, ATP12A, GAST, CD4, CRP, ALB, CXCL6, FGD5, CD8A, SEC23B, TNF, CCL26, POLA1, TMEM201, DYNLT1, CERT1, IL10, CCR9, CCL25, A2M, MADCAM1

Set: Gastroduodenitis
